MICAL2 (Homo sapiens): relations recorded in MSigDB transcription factor motif sets

MICAL2 has its expression controlled by CUX1; ELF1; ETS2; ETV4; GTF2A1; GTF2A2; HIF1A; HNF4A; MAX; MAZ; MYB; MYC; NR1H4; NR2F2; PITX2; PPARA [PMID 19710929]; TCF3; ZEB1.